Femoral Fractures
Rattus norvegicus, Rat Genome Database disease ontology annotations

Fractures of the femur.

Identifier: DOID:9008763
Synonyms: Femoral Fracture; femur fracture
Parent terms: is a Bone Fractures; is a Leg Injuries
Child terms with annotated genes: Hip Fractures (1)
Evidence codes: IDA direct assay; IEP expression pattern; IMP mutant phenotype; ISO sequence orthology

Genes annotated directly (29):
- Acvr2a (activin A receptor type 2A): IEP PMID:9076583
- Bmp4 (bone morphogenetic protein 4): IEP PMID:10701160 | treatment, IDA PMID:15352071; ISO PMID:12810166
- Bmp7 (bone morphogenetic protein 7): IEP PMID:9626398; ISO from CTD PMID:16234978
- Bmpr2 (bone morphogenetic protein receptor type 2): IEP PMID:9626398
- Clcn7 (Cl-/H+ antiporter 7): ISO from ClinVar PMID:25741868
- Col1a1 (collagen type I alpha 1 chain): ISO from ClinVar PMID:25741868 | treatment, IDA PMID:12412812
- Col1a2 (collagen type I alpha 2 chain): ISO from ClinVar PMID:25741868
- Csf2 (colony stimulating factor 2): IEP PMID:21442011
- Cxcl1 (C-X-C motif chemokine ligand 1): IEP PMID:21442011
- Cxcl12 (C-X-C motif chemokine ligand 12): treatment, IEP PMID:25181476
- Cxcr4 (C-X-C motif chemokine receptor 4): IMP PMID:25181476
- Dkk1 (dickkopf WNT signaling pathway inhibitor 1): IMP PMID:21773994
- Fgf2 (fibroblast growth factor 2): IEP PMID:11704499
- Fgfr1 (Fibroblast growth factor receptor 1): IEP PMID:11704499
- Gdf5 (growth differentiation factor 5): treatment, ISO PMID:25543012
- Il10 (interleukin 10): IEP PMID:21442011
- Il1a (interleukin 1 alpha): IEP PMID:21442011
- Il2 (interleukin 2): IEP PMID:21442011
- Il6 (interleukin 6): IEP PMID:21442011
- Lef1 (lymphoid enhancer binding factor 1): IEP PMID:16459154
- Lep (leptin): IEP PMID:21276361
- Mir222 (microRNA 222): ameliorates, IMP PMID:27545451 | disease progression, IEP PMID:31691506
- Msx1 (msh homeobox 1): IEP PMID:16451220
- Msx2 (msh homeobox 2): IEP PMID:16451220
- Nf1 (neurofibromin 1): ISO PMID:8820972
- Postn (periostin): IEP PMID:19006175
- S100b (S100 calcium binding protein B): IEP PMID:14504167
- Tcirg1 (T-cell immune regulator 1, ATPase H+ transporting V0 subunit A3): ISO from ClinVar PMID:25741868
- Timp3 (TIMP metallopeptidase inhibitor 3): disease progression, IEP PMID:31691506

Further genes annotated to more specific terms (1):
Itgb3
